# AC010729.1

Organism: Homo sapiens
Source: miEAA, NPInter mature

microRNAs (2):
- hsa-miR-141-3p
- hsa-miR-200a-5p
